Organism: Homo sapiens
Source: Rat Genome Database disease ontology annotations
Evidence codes: EXP inferred from experiment; IAGP association of genotype and phenotype

Genes annotated directly (4):
- KIF11 (kinesin family member 11): IAGP from ClinVar PMID:25741868
- PLK4 (polo like kinase 4): EXP from CTD
- TUBGCP4 (tubulin gamma complex component 4): EXP from CTD
- TUBGCP6 (tubulin gamma complex component 6): EXP from CTD; IAGP from ClinVar; IAGP from OMIM; 4 more

Disease: microcephaly and chorioretinopathy 1
A syndrome that is characterized by delayed psychomotor development and visual impairment, often accompanied by short stature and has material basis in homozygous or compound heterozygous mutation in the TUBGCP6 gene.
Identifier: DOID:0080105
Synonyms: MCCRP1; MICROCEPHALY AND CHORIORETINOPATHY, AUTOSOMAL RECESSIVE, 1; microcephaly and chorioretinopathy with or without mental retardation; Microcephaly and Chorioretinopathy with or without Mental Retardation, Autosomal Recessive; microcephaly with chorioretinopathy, autosomal recessive; TUBGCP6-RELATED CONDITION
Parent terms: is a autosomal recessive disease; is a Microcephaly and Chorioretinopathy
